Set: GCN5-TRRAP histone acetyltransferase complex
Species: Homo sapiens
Database: Harmonizome dataset CORUM Protein Complexes
Link: http://mips.helmholtz-muenchen.de/genre/proj/corum/complexdetails.html?id=438
Set type: protein complex
Association: protein-protein complex associations from curated complexes
Measurement: association by literature curation

Genes (10):
- KAT2A (lysine acetyltransferase 2A)
- BRCA1 (BRCA1 DNA repair associated)
- TADA3 (transcriptional adaptor 3)
- TAF9 (TATA-box binding protein associated factor 9)
- MSH6 (mutS homolog 6)
- MSH2 (mutS homolog 2)
- TRRAP (transformation/transcription domain associated protein)
- TAF10 (TATA-box binding protein associated factor 10)
- TAF5L (TATA-box binding protein associated factor 5 like)
- SUPT3H (SPT3 homolog, SAGA and STAGA complex component)
